Relations of Homo sapiens RAB8B in curated interaction databases, through Pathway Commons

RAB8B interacts with ACTB (BioGRID) [PMID 12639940]; AKAP1 (BioGRID) [PMID 34079125]; APP (BioGRID) [PMID 21832049]; ARF6 (BioGRID) [PMID 34079125]; ARFGEF1 (HPRD) [PMID 12221131]; BIN1 (BioGRID) [PMID 26833786]; BLTP3B (IntAct/BioGRID) [PMID 28514442, 33961781]; C9orf72 (BioGRID) [PMID 27103069]; CD177 (IntAct) [PMID 21193407]; CDC34 (BioGRID) [PMID 29564676]; CDH1 (BioGRID/HPRD) [PMID 12639940]; CDH2 (BioGRID) [PMID 12639940]; CHM (IntAct/BioGRID) [PMID 28514442, 33961781]; CHML (IntAct/BioGRID) [PMID 28514442, 33961781]; CNDP2 (BioGRID) [PMID 33961781]; CNPY3 (BioGRID) [PMID 36966971]; CTNNB1 (BioGRID) [PMID 12639940]; CTU2 (IntAct/BioGRID) [PMID 28514442, 33961781]; EHBP1L1 (BioGRID) [PMID 26833786]; FLNA (IntAct/BioGRID) [PMID 28514442]; FLNC (IntAct/BioGRID) [PMID 28514442, 33961781]; GDI1 (IntAct/BioGRID) [PMID 26344197, 28514442, 33961781, 35271311]; GDI2 (IntAct/BioGRID) [PMID 26344197, 28514442, 35271311]; GRB2 (IntAct) [PMID 17474147]; HEXIM1 (BioGRID) [PMID 29845934].
RAB8B interacts with HSD17B10 (BioGRID) [PMID 26344197]; HSPA8 (BioGRID) [PMID 32687490]; IK (BioGRID) [PMID 35271311]; ITGB1 (BioGRID) [PMID 12639940]; JUP (BioGRID) [PMID 12639940]; MAPT (IntAct) [PMID 32812023, 35063084]; MICAL3 (IntAct/BioGRID) [PMID 28514442, 33961781]; MICALL1 (IntAct/BioGRID) [PMID 28514442, 33961781]; MICALL2 (IntAct/BioGRID) [PMID 28514442, 33961781]; MOCS1 (IntAct/BioGRID) [PMID 28514442, 33961781]; NARS2 (IntAct/BioGRID) [PMID 28514442, 33961781]; NEDD8 (BioGRID) [PMID 26344197]; NOCT (IntAct/BioGRID) [PMID 28514442, 33961781]; OCLN (BioGRID) [PMID 12639940]; PPM1H (IntAct) [PMID 31663853]; PSMB1 (BioGRID) [PMID 35271311]; PTBP3 (IntAct) [PMID 22575643]; PXN (BioGRID) [PMID 12639940]; RAB13 (IntAct/BioGRID) [PMID 27184079, 28514442, 33961781]; RAB1B (IntAct/BioGRID) [PMID 26186194, 28514442, 33961781, 35271311]; RAB2A (BioGRID) [PMID 34079125]; RAB3IP (BIND) [PMID 12221131]; RAB5A (BioGRID) [PMID 26344197]; RAB5C (BioGRID) [PMID 26344197, 34079125]; RAB7A (BioGRID) [PMID 26344197].
RAB8B interacts with RAB8A (IntAct/BioGRID) [PMID 26824392, 28514442, 33961781]; RABIF (IntAct/BioGRID) [PMID 28514442, 33961781]; RADX (BioGRID) [PMID 35271311]; RALA (HPRD) [PMID 10889189]; RAP1A (BioGRID) [PMID 26344197]; RAP1B (BioGRID) [PMID 26344197]; RHOB (BioGRID) [PMID 34079125]; RNF4 (BioGRID) [PMID 29180619]; RPH3A (IntAct/BioGRID) [PMID 28514442, 33961781]; SYTL4 (IntAct/BioGRID) [PMID 28514442, 33961781]; TAF1 (BIND) [PMID 12808131]; TES (BioGRID) [PMID 12639940]; TJP1 (BioGRID) [PMID 12639940]; TRIM67 (BioGRID) [PMID 36215168]; TUBA1A (BioGRID) [PMID 12639940]; TUBA4A (HPRD) [PMID 12639940]; TUBB (BioGRID/HPRD) [PMID 12639940]; TUBG1 (BioGRID) [PMID 12639940]; UBL4A (BioGRID) [PMID 23246001]; VIM (BioGRID/HPRD) [PMID 12639940]; ZNF280C (BioGRID) [PMID 35271311].